Organism: Mus musculus
Source: Gene Ontology annotations
Aspect: biological process
Evidence codes: IEA electronic annotation; IMP mutant phenotype

Genes annotated directly (3):
- Ass1 (argininosuccinate synthetase 1): involved in, IEA
- Dgat2 (diacylglycerol O-acyltransferase 2): involved in, IMP PMID:21680734
- Cps1 (carbamoyl-phosphate synthetase 1): involved in, IEA

GO term: cellular response to oleic acid
Any process that results in a change in state or activity of a cell (in terms of movement, secretion, enzyme production, gene expression, etc.) as a result of an oleic acid stimulus.
Identifier: GO:0071400
Synonyms: cellular response to oleate
Parent terms: is a response to oleic acid; is a cellular response to fatty acid
